Organism: Homo sapiens
Source: miEAA, GO Annotations mature

microRNAs (1):
hsa-miR-657

microRNA set: negative regulation of interleukin-37 production (GO:0150138)
